Disease: Charcot-Marie-tooth disease type 1H
Species: Rattus norvegicus
Database: Rat Genome Database disease ontology annotations
Description: A Charcot-Marie-Tooth disease type 1 characterized by foot deformities, upper or lower limb sensory disturbances, and motor deficits (mainly impaired gait) that has material basis in heterozygous mutation in the FBLN5 gene, encoding fibulin-5, on chromosome 14q32. The disorder is slowly progressive and becomes more apparent with age.
Identifier: DOID:0070833
Synonyms: CHARCOT-MARIE-TOOTH DISEASE, DEMYELINATING, IIA 1H; Charcot-Marie-Tooth neuropathy type 1H; CMT1H; demyelinating Charcot-Marie-Tooth disease type 1H; hereditary motor and sensory neuropathy, IH; hereditary neuropathy with or without age-related macular degeneration
Parent terms: is a Charcot-Marie-Tooth disease type 1; is a autosomal dominant disease
Evidence codes: ISO sequence orthology

Genes annotated directly (1):
- Fbln5 (fibulin 5): ISO from OMIM; ISO from ClinVar PMID:16652333
